Organism: Schizosaccharomyces pombe
Source: Gene Ontology annotations
Aspect: cellular component
Evidence codes: IBA biological aspect of ancestor; IEA electronic annotation

Genes annotated directly (2):
- toa1: part of, IEA; IBA
- toa2: part of, IEA; IBA

GO term: transcription factor TFIIA complex
A component of the transcription machinery of RNA Polymerase II. In humans, TFIIA is a heterotrimer composed of an alpha (P35), beta (P19) and gamma subunits (P12).
Identifier: GO:0005672
Parent terms: is a RNA polymerase II transcription regulator complex; part of RNA polymerase II, holoenzyme
